# NCI-H740

Organism: Homo sapiens
Source: Harmonizome dataset COSMIC Cell Line Gene CNV Profiles
Set type: cell line
Association: gene-cell line associations by copy number variation of gene across cell lines
Measurement: copy number variation by microarray

disease: carcinoma; classic small cell lung cancer (lung primary) (Cell Line Ontology, CLO_0008113)

Low copy number (36):
- MIR4787 (microRNA 4787)
- HEMK1 (HemK methyltransferase 1, mitochondrial release factors N(5)-glutamine)
- DOCK3 (dedicator of cytokinesis 3)
- C3orf18 (chromosome 3 open reading frame 18)
- MAPKAPK3 (MAPK activated protein kinase 3)
- CISH (cytokine inducible SH2 containing protein)
- NAA80 (N-alpha-acetyltransferase 80, NatH catalytic subunit)
- HYAL3 (hyaluronidase 3)
- GNAI2 (G protein subunit alpha i2)
- RBM5 (RNA binding motif protein 5)
- RBM6 (RNA binding motif protein 6)
- GNAT1 (G protein subunit alpha transducin 1)
- SLC38A3 (solute carrier family 38 member 3)
- IFRD2 (interferon related developmental regulator 2)
- SEMA3B (semaphorin 3B)
- SEMA3F (semaphorin 3F)
- ZNG1C (Zn regulated GTPase metalloprotein activator 1C)
- LSMEM2 (leucine rich single-pass membrane protein 2)
- FOXD4L3 (forkhead box D4 like 3)
- HYAL1 (hyaluronidase 1)
- TMEM115 (transmembrane protein 115)
- CYB561D2 (cytochrome b561 family member D2)
- HYAL2 (hyaluronidase 2)
- NPRL2 (NPR2 like, GATOR1 complex subunit)
- TUSC2 (tumor suppressor 2, mitochondrial calcium regulator)
- RASSF1 (Ras association domain family member 1)
- CACNA2D2 (calcium voltage-gated channel auxiliary subunit alpha2delta 2)
- ZMYND10 (zinc finger MYND-type containing 10)
- VDAC2 (voltage dependent anion channel 2)
- DUSP13B (dual specificity phosphatase 13B)
- COMTD1 (catechol-O-methyltransferase domain containing 1)
- DUSP29 (dual specificity phosphatase 29)
- SAMD8 (sterile alpha motif domain containing 8)
- ZNF503-AS1 (ZNF503 antisense RNA 1)
- KAT6B (lysine acetyltransferase 6B)
- ADK (adenosine kinase)
